microRNA set: mir-684
Species: Mus musculus
Database: miEAA, miRBase Family precursor

microRNAs (2):
mmu-mir-684-2, mmu-mir-684-1
